Organism: Homo sapiens
Source: miEAA, GO Annotations indirect mature

microRNAs (3):
- hsa-let-7b-5p
- hsa-miR-18a-3p
- hsa-miR-615-3p

microRNA set: box H/ACA snoRNP assembly (GO:0000493)
